Organism: Mus musculus
Source: ChIP-Atlas target genes
Method: ChIP-seq peaks within 1 kb of the transcription start site, averaged over public experiments; at most 1,000 genes are listed

Genes ranked by mean peak score (1000):
Tti2, Nabp1, Alyref2, Tob1, Gtf2b, Sspn, Grcc10, Srsf7, Ints6, Poldip3, Vegfa, Ier5, Polr2a, Jpt1, Ing1, Eapp, Ddit4, Rdm1, H4c11, H2ac25, Calm1, Calr, H4f16, Tfrc, Gtf3c6,
H2ax, H3c6, Btg2, Skp1, Btg1, H3f3b, Taf13, Herpud1, Upf3b, Ier3, Baiap2, H4c3, Prdx1, Calm2, BC005537, Arrdc2, Gtf2a1, Cited2, Hnrnph1, Ddx5, Cep95, Hspa5, Cth, Nufip2, H4c14,
Cdkn1a, Actb, Fam53c, Rplp0, Gadd45b, H2bc6, H1f4, Slc1a5, Acly, Slc9a1, H1f2, Glul, Icam1, Ddx3x, Smc3, Ier2, Pkp2, Rpl3, Ifrd1, Eif4a1, Junb, Fus, Eif4g2, Tpi1, Mat2a,
Zfp36l1, Ubc, Slbp, Zfand5, Insig1, P4ha1, Ubb, Gpx1, Ulk2, Myc, Slc25a39, Sde2, Hmga1b, Hmga1, Azin1, Mt2, Sfpq, Hnrnpab, Pnp, Fth1, Mphosph9, Gtf2f1, Mtrfr, Paxip1, H2bc21,
H2ac21, H2ac20, Fasn, Slc7a5, Hexim1, Hsp90ab1, Oasl1, Snx10, Tuba1c, Txnip, H3c7, H2bc9, H2bc1, H2ac1, Npm1, 2410002F23Rik, Pabpc1, Slc38a2, H2bc4, H2ac6, Gadd45a, Kdm4c, Ucp2, Tnf, Tubb4b,
H3c13, H2bc18, Rsrp1, Asmt, Marcksl1, Dusp1, Cd81, Arl15, Raly, Srsf2, Mfsd11, Hspa8, Nucleolin, Arid5a, Znfx1, Oat, Zfp36, H2-L, H2-D1, Nxf1, B2m, Ddit3, Med21, Odad4, Zfp36l2,
H2az1, Taf4, Rab29, Rpl41, Aplp2, Casp9, Sf3b1, H4c4, Pcna, Gclc, Gls, Dnaja1, Itpr1, Cirbp, Arl6ip1, Csrnp2, Ctnnb1, Saxo6, Utp14b, Acsl3, Sub1, Tuba4a, Klf6, Tex14, Slc35e2,
Cd24a, Pttg1, Top2a, Eef1a1, Ptma, Caprin2, Ftl1, Mad2l1bp, Hsp90aa1, Traf7, Pmaip1, Ctsc, Dapk3, Sqstm1, Cxcr4, Slc25a4, Odc1, Sod1, Zswim3, Acot8, Tnrc6c, Styxl1, Mdh2, Srsf3, Cdk12,
Ndufaf3, Dynll1, Slc3a2, H2bc12, H2ac12, Vamp1, Simc1, Tbc1d13, H3c2, Slc16a1, Sephs2, Gnas, Slc5a3, Mrps6, Pkm, Ksr1, Wsb1, Slc2a1, Tob2, Aldh3a2, H3c3, Snx5, Mgme1, H2-Q4, Nfkbia,
Tle4, AW146154, Cep295, Actg1, P4hb, Peli1, Gm13290, Gm13289, Gm13288, Gm13285, H4c8, Taf1d, Rps20, Nsrp1, Bkgd, Kmt5b, Dynll2, Srsf5, Nasp, Rnf34, Slc1a4, Rnd1, Sat1, H4c18, Retsat,
Hnrnpa2b1, Elmod3, Cbx3, Ccnyl1, Slc20a1, Mtf2, H2bc14, Amd2, Amd1, Tra2b, H1f3, Ccnt1, Mcl1, Tuba1a, Tkt, Nherf1, Nop14, Grk4, Kctd12, Ttc41, Hsp90b1, H1f5, Spg11, Fdxr, Kpna2,
Exo5, Cabyr, Zfp809, Cd164, Mfsd2a, Chka, Dnajb4, Bsg, Rad50, H3c8, Tcta, Rhoa, Proser3, Hspb6, Atf4, Usp36, Slc39a4, Kat6a, H3c15, H3c14, Chac1, Gm13286, H4c6, Inpp5k, Swap70,
Rnaset2b, Rnaset2a, Dbi, 3110009E18Rik, Pold2, Uros, Bccip, Tuba1b, Slc25a15, Rps2, Rpl10a, Ehmt1, Hk2, H2bc24, H2bc23, H2ac24, H2ac23, Rhob, Ube2s, Sumf2, Gabpb2, Ppp1r2, 2010315B03Rik, Lsm14a, Zc3h10,
Fubp1, H3f3a, Topbp1, H4c17, H2bc15, H2ac15, Cdc25a, Med14, Gstp1, Ccnd2, Atad2, Srp68, Pitrm1, Fam43a, Scrib, Trappc1, Ensa, Cntrob, Rhbdf2, Polr3e, Dusp2, Pdlim7, H2bc22, H2ac22, G3bp1,
H4c12, Txn1, Smg5, Taf4b, Fbxo48, Dnajb1, Akap1, Net1, Tmem120b, Ywhag, Gapdh, Kcnk5, H1f0, Rps9, Ermp1, Ldha, H2bc13, H2ac13, Tor1b, Fbxw11, H2ac19, H2ac18, Alg1, Hivep1, H2ac4,
Klhl26, Napepld, H3c10, Rbm14, Gm21992, Hdlbp, Hmgb1, H1f1, Gspt1, Atp2a2, Atp1a1, Idi1, Dnajb9, Hadhb, Hadha, Rack1, Hars2, Hars1, Rnf187, Dmxl1, Ppm1g, Mknk2, Mapk1, Tiparp, Impdh2,
H2bc3, Acer3, Jun, Ern1, Map2k2, Rrn3, Atp1b2, Maea, Gm13283, Mpg, Birc5, Atg4d, Rps12, Chchd2, Relt, Tubd1, Rps6kb1, Slc66a1, Lmna, Akr7a5, Txnl1, Haus4, Epc1, Appbp2, Txndc12,
Padi3, Cry2, Btf3l4, Irf4, Dhx9, Dbnl, H4c2, Plag1, Plek, Slc25a3, Nfkbid, Rbm38, Clec2d, Pkd1, Mt1, Mrnip, Ccng1, Nfkbiz, Flvcr1, Eif3j2, Eif3j1, Sertad1, Rtn4, Drg1, Tnrc6b,
Zbtb37, Trim25, Dgat1, Ccdc107, Arl4d, Sptan1, Vps4b, Nop58, Qtgal, Lrrc28, Rpl23, Ints3, H4c9, Wdr76, Polg2, Mfap1a, Cep78, Aldoa, Taok1, Rab11fip3, Cpeb2, Uspl1, Aff1, Tubgcp5, Drg2,
Tfcp2, Ppp1r15a, Plekha4, Fbxo46, Rnf10, Pacc1, Rcn2, Ccnb1, Denr, Sf3b2, Msto1, Aatf, Mettl16, H4c1, H3c1, Rsrc2, Kntc1, Ints6l, Ss18, Polr3d, Vps25, Selenot, H2bc11, H2ac11, Rnf4,
Stard3, Primpol, Casp3, Taf5, Ero1a, Asph, Clic4, Mtmr2, Rp9, Ppp1r8, Ulk1, Ubl7, Setd5, Tsc22d2, Farsa, Rnf19b, Hmox1, B230219D22Rik, Chmp2a, Dus1l, Cep85, Sin3b, Id3, Selenof, Hs2st1,
Gadd45g, Samsn1, Atp1b3, 9530068E07Rik, Mbtps1, 1810009A15Rik, Tmed9, Scd2, Nars1, Nsun4, Tex30, Actr10, Slc16a3, Rps8, Dgat2, Tmem106c, Srgap2, Nfe2l1, Fam72a, Rpl36al, Mgat2, Uba6, Son, Rab33b, Gart,
Klf7, Nt5c3b, Klhl10, Rbbp7, Prpf3, Calu, Raver1, Cited4, Tbc1d20, Nudt1, Cdk1, Cbx4, Fam107b, H3c4, Ppp1r10, Mrps18b, Dock2, Tmem183a, Degs1, Cutc, Cox15, Tarbp2, Map3k12, Bbx, Emc4,
Fdft1, Arf4, Pcf11, Slc16a10, Gm13275, Slc16a13, Pitpnb, Ccdc15, Rtf1, Rint1, Espl1, Top1, Anln, Matcap2, Zbtb9, Upf3a, Trim28, Socs1, Guk1, Aasdh, Pabpc4, Luc7l, Cdk10, Dctn3, Erdr1x,
Ccnf, Tmsb4x, Snupn, Ca1, Tsacc, Tbc1d7, Slc25a30, Map2k1, Cct3, Adpgk, Klhl21, Hnrnpa1, Cbx5, Pik3r1, Nrarp, Ndel1, Steep1, Tmed4, Selenos, Pim3, Egr1, Tmem209, Ssmem1, Pik3r3, Hspa4,
Rgcc, Zbtb49, Sirt1, Lyar, Por, Oaz1, Mrps21, Fam53a, Alas1, Swi5, Ncapg, Golga2, Esyt2, Mak16, Katna1, Haspin, Dapp1, Alkbh6, Mrps23, Kin, Atp5mc1, Atp5f1c, Snrnp25, Smurf2, Eef2,
Lbh, Aldh4a1, Selenoi, Tdp2, Rrp36, Acot13, Rnf146, Mrpl45, Srebf1, Utp6, Ppia, B4galt3, Fbxo47, Taco1, Ptpn11, Cox5a, Gsto1, Phaf1, 2610318N02Rik, Mrpl4, Hsf1, Hax1, Elp6, Bop1, Btbd10,
Sac3d1, Orc5, Dync1h1, Dgcr8, Abcf2, Acadm, Psmg1, Topors, Vma12, Tzmp1, Poldip2, Rtn3, Ssb, Marchf3, H2bc8, H2ac8, Pigl, Ncor1, Eif4e, Cap1, Ptpa, Eif2b5, Crat, Rpap1, Mettl8,
Man1a, Dcaf17, Ptgr2, Zfp706, Rpl8, Mpc2, Dcaf6, Cd69, Ptpn12, Psmd3, Smg9, Rnft1, Tsg101, Thoc5, Mtmr4, Mrpl1, Ppp1ccb, Ppp1cc, Cd74, Rnf19a, Mtif2, Mideas, Mrpl12, Med1, BC029722,
Pdia3, D2hgdh, Clk4, Catsper2, Casc3, BC049762, Acap2, Tra2a, Stxbp4, Rac2, Hes6, Cox11, Trappc2, Stk17b, Ssbp1, Ofd1, Hsd17b7, Ndufa12, Eftud2, Cdk5rap1, Dnaaf19, Cdk13, Tmem175, Polm, Gpx4,
Gak, Pgrmc1, Eci1, Sgk1, Usp33, Pgrmc2, Lgals1, Eif1, Bin2, Zfp830, H3c11, Cct6b, Flcn, Yif1b, Surf4, Stkld1, Rpl36a, Ubxn6, Hdgfl2, Slc26a2, Psmb4, Tmem39a, Tatdn1, Ndufb9, Fpgs,
Emc7, Clta, Ndrg1, Id1, Morc3, Mocs3, Dpm1, 1110004F10Rik, Rapgef6, Ankfy1, Tubg1, Retreg3, Nprl3, Senp5, Rrm2, Rab11fip1, Tmpo, Hsph1, Gorasp2, Ercc6l2, Zfp825, Trir, Rpl7, Rcl1, Pdlim5,
Gch1, Usp42, Zfp963, Sgf29, Haus1, Atp5f1a, Sesn2, Glce, Dexi, Ddb1, Ccdc88a, Bzw2, Ankmy2, Cnot8, Tmem97, Ptbp1, Pdss2, Pdcd7, Paip2b, Mthfsd, Stx12, Gnai3, Eif5a, Ell2, Sack1d,
Taf15, Sec61g, Sra1, Cdc5l, Phf14, Coxfa4, Zfp426, Rad51c, Cad, Prps1, Ppat, Pmel, Paics, Map2k4, Cdk2, Ccnq, Arf3, Tex22, Tyw2, Ykt6, Ppa1, Gemin6, Sp1, Jak1, Tmsb10,
Rpl5, Otulin, Mis18a, Clp1, Rps27rt, Rab13, Prkcsh, Odad3, Cat, Ppm1d, Aqr, Sf3b4, Zcwpw1, Narf, Mob1a, Mepce, Rpl10, Psmb6, Htt, Bcl2l11, Acad12, Tigd5, Mrpl28, Hdhd3, Eef1d,
Cdan1, Atp6v1e1, Zc3hav1, Tnfsf9, Tmbim6, Cct5, Atpsckmt, Plk3, Lmo4, Alad, Rraga, Pik3ca, Ncaph, Clk1, Alg14, Dtx3l, BC003965, Psmd7, E2f3, Tubb2a, Srsf4, Plekho2, Rps26, Neurl4, Nars2,
Anp32e, 2810408A11Rik, Higd1a, Taf6, Rpl6, Dusp19, Cnpy4, Wipi2, Rpl27, Acat2, Zbtb44, Pex12, Ints12, H2ac10, Gstcd, Coq9, Ciapin1, Sfxn2, Dnmt1, Arl3, Sowahc, Septin10, Ddx56, Tnfaip1, Stk36,
Rnf25, Pofut2, Nop2, Nat10, Mdm2, Ift20, Hibadh, Dynlt2a2, Dynlt2a3, Dennd4b, Itpkc, Paf1, Med29, Manf, Urgcp, Pafah1b1, Ilf2, Zfp397, Pdp2, Snrnp70, Rps7, Pms1, Ormdl1, Npc2, Isca2,
Cbx8, Ankrd13c, Thop1, Nanp, Ddhd2, Wdr1, Ube2a, Rab3gap1, Tomm34, Ipo7, Gpatch8, Zmat5, Uqcr10, Ndufc2, Mfap1b, Zswim7, Ttc19, Sphk2, Rpl18, LOC114841036, Fkbp2, Wnk1, Mrm1, Hycc1, Rps15,
Ezr, Rhot1, Brca2, Cdc45, Ahcy, Pelp1, Ywhaq, Rps3, Rpl13, Oxsm, Ngly1, Cct8, Aldh18a1, Gm27021, Emc8, Cox4i1, Cenpa, Zcchc10, Smarca4, Med13, Ddx11, Ywhae, Srgn, Selenbp1, Metap1

Factor: Zmiz1 (zinc finger, MIZ-type containing 1)
